Organism: Homo sapiens
Source: Enrichr library ClinVar 2025
Set type: genes associated with a disease
Resource: https://www.ncbi.nlm.nih.gov/clinvar/

Genes (22):
MAP2K2, HRAS, MAP2K1, THAP7, BCL11B, PTPN11, RRAS2, PPP1CB, RNASE3, RRAS, SPRED1, SOS2, LZTR1, MRAS, MKRN2, MAPK1, NRAS, A2ML1, SOS1, CBL, SHOC2, BRAF

Gene set: NOONAN SYNDROME
